Organism: Homo sapiens
Source: Enrichr library Rummagene transcription factors
Set type: gene sets mined from supplementary tables of open-access papers
Resource: https://rummagene.com/

Genes (176):
AHR ARNT ASCL2 ATF1 ATF2 ATF3 ATF4 ATF6 ATF7 BACH1 BCL11A BCL6 BHLHE40 CEBPB CEBPD CEBPE CREB1 CREB3L2 CREB3L4 CREB5 CREBZF CREM CTCF CUX1 DDIT3
E2F3 E2F5 E4F1 EGR1 ELF1 ELF2 ELF4 ELK1 ELK3 ELK4 ERG ETS1 ETS2 ETV3 ETV6 FLI1 FOS FOSB FOSL1 FOSL2 FOXJ2 FOXN2 FOXN3 FOXO1 FOXO3
FOXP1 GABPA GATA2 GTF2I HBP1 HES1 HIF1A HOXA11 HOXA7 HOXA9 IKZF1 IKZF2 IRF1 IRF2 IRF3 IRF7 IRF9 JDP2 JUN JUNB JUND KLF10 KLF13 KLF2 KLF3
KLF4 KLF5 KLF6 KLF7 KLF9 LYL1 MAFB MAFF MAFK MAX MECOM MEF2A MEF2C MEIS1 MNT MTF1 MZF1 NFATC1 NFATC2 NFATC3 NFE2 NFE2L1 NFE2L2 NFIL3 NFKB1
NFKB2 NFYB NR1H2 NR2C1 NR2C2 NR3C1 NR4A1 NR4A2 NRF1 PBX3 PBX4 PKNOX1 POU2F1 RARA RARG REL RELA RELB REST RFX1 RFX2 RFX3 RFX7 RFX8 RORA
RREB1 RUNX1 RUNX2 SMAD3 SMAD4 SOX4 SP1 SP100 SP2 SP3 SP4 SPI1 SREBF1 SREBF2 STAT2 STAT3 STAT5A STAT5B STAT6 TBX19 TCF12 TCF7 TCF7L2 TFCP2 TFDP2
TFE3 TGIF1 TGIF2 TP53 USF2 XBP1 ZBTB16 ZBTB17 ZBTB4 ZEB1 ZFX ZKSCAN1 ZKSCAN3 ZKSCAN4 ZNF124 ZNF136 ZNF143 ZNF148 ZNF24 ZNF274 ZNF281 ZNF282 ZNF35 ZNF384 ZNF670
ZSCAN26

Gene set: PMC9636203-41598 2022 21148 MOESM2 ESM.xlsx-Figure 5 TF prediction-TF Prediction Results In Primary- And Cell Line-Associated ML-AF9 MLL-AF9 AML And Primary CD14 Monocytes KMT2A
Study: PMC9636203
